Organism: Mus musculus
Source: Alliance of Genome Resources disease annotations
Evidence codes: IEA electronic annotation

Associated genes (1):
- Cav3 (caveolin 3): implicated via orthology, IEA based on CAV3 (Hsa)

Disease: distal myopathy Tateyama type
A distal myopathy that has material basis in heterozygous mutation in the caveolin-3 gene (CAV3) on chromosome 3p25.
Identifier: DOID:0111191
Synonyms: distal muscular dystrophy Tateyama type; MPDT
Parent terms: is a autosomal dominant disease; is a distal myopathy; is a congenital structural myopathy
